Gene list: phosphatidylglycerol acyl-chain remodeling
Species: Homo sapiens
Database: Harmonizome dataset GO Biological Process Annotations 2025
Description: Remodeling the acyl chains of phosphatidylglycerol, through sequential deacylation and re-acylation reactions, to generate phosphatidylglycerol containing different types of fatty acid acyl chains. (Gene Ontology, GO_0036148)
Link: http://amigo.geneontology.org/amigo/term/GO:0036148
Set type: biological process
Association: gene-biological process associations from curated gene annotations
Measurement: association by literature curation

Genes (9):
- SERAC1 (serine active site containing 1)
- CRLS1 (cardiolipin synthase 1)
- LPCAT1 (lysophosphatidylcholine acyltransferase 1)
- PLA2G4D (phospholipase A2 group IVD)
- PLA2G4F (phospholipase A2 group IVF)
- LPCAT4 (lysophosphatidylcholine acyltransferase 4)
- PLA2G4B (phospholipase A2 group IVB)
- LPGAT1 (lysophosphatidylglycerol acyltransferase 1)
- PLA2G2F (phospholipase A2 group IIF)
